PMC5731943-oncotarget-08-102161.nxml--UP
Homo sapiens, Enrichr library Rummagene signatures

Study: PMC5731943
Set type: gene sets mined from supplementary tables of open-access papers
Resource: https://rummagene.com/

Labelled up (53):
- ADCY7 (adenylate cyclase 7)
- ARMCX1 (armadillo repeat containing X-linked 1)
- ATXN2L (ataxin 2 like)
- BBOX1 (gamma-butyrobetaine hydroxylase 1)
- BICDL1 (BICD family like cargo adaptor 1)
- BMP2 (bone morphogenetic protein 2)
- C1QA (complement C1q A chain)
- C1QB (complement C1q B chain)
- CEP164 (centrosomal protein 164)
- DCHS1 (dachsous cadherin-related 1)
- DDX17 (DEAD-box helicase 17)
- DHDDS (dehydrodolichyl diphosphate synthase subunit)
- DMXL2 (Dmx like 2)
- DNAH7 (dynein axonemal heavy chain 7)
- EID1 (EP300 interacting inhibitor of differentiation 1)
- ENO2 (enolase 2)
- FARS2 (phenylalanyl-tRNA synthetase 2, mitochondrial)
- FHOD3 (formin homology 2 domain containing 3)
- FOXI1 (forkhead box I1)
- GBE1 (1,4-alpha-glucan branching enzyme 1)
- GDAP1L1 (ganglioside induced differentiation associated protein 1 like 1)
- GLP1R (glucagon like peptide 1 receptor)
- HP1BP3 (heterochromatin protein 1 binding protein 3)
- HRH4 (histamine receptor H4)
- IPO9 (importin 9)
- KCND3 (potassium voltage-gated channel subfamily D member 3)
- KMT5B (lysine methyltransferase 5B)
- KRT1 (keratin 1)
- LPO (lactoperoxidase)
- LYPLA1 (lysophospholipase 1)
- MAP2K4 (mitogen-activated protein kinase kinase 4)
- MAPK6 (mitogen-activated protein kinase 6)
- MSMB (microseminoprotein beta)
- MVP (major vault protein)
- NARS2 (asparaginyl-tRNA synthetase 2, mitochondrial)
- NEIL3 (nei like DNA glycosylase 3)
- POLD1 (DNA polymerase delta 1, catalytic subunit)
- POP4 (POP4 ribonuclease P/MRP subunit)
- SCLY (selenocysteine lyase)
- SDAD1 (SDA1 domain containing 1)
- SLC39A2 (solute carrier family 39 member 2)
- SNX24 (sorting nexin 24)
- SULT1C2 (sulfotransferase family 1C member 2)
- TAP2 (transporter 2, ATP binding cassette subfamily B member)
- TDO2 (tryptophan 2,3-dioxygenase)
- TM6SF1 (transmembrane 6 superfamily member 1)
- TNPO2 (transportin 2)
- TRPC7 (transient receptor potential cation channel subfamily C member 7)
- ZBTB24 (zinc finger and BTB domain containing 24)
- ZDHHC7 (zDHHC palmitoyltransferase 7)
- ZFAND3 (zinc finger AN1-type containing 3)
- ZFP36L1 (ZFP36 like 1 zinc finger CCCH-type)
- ZNF667 (zinc finger protein 667)
